Organism: Homo sapiens
Source: Enrichr library Rummagene kinases
Set type: gene sets mined from supplementary tables of open-access papers
Resource: https://rummagene.com/

Genes (21):
- AKT1 (AKT serine/threonine kinase 1)
- AKT2 (AKT serine/threonine kinase 2)
- AKT3 (AKT serine/threonine kinase 3)
- ARAF (A-Raf proto-oncogene, serine/threonine kinase)
- BAD (BCL2 associated agonist of cell death)
- BRAF (B-Raf proto-oncogene, serine/threonine kinase)
- EGF (epidermal growth factor)
- EGFR (epidermal growth factor receptor)
- ERBB2 (erb-b2 receptor tyrosine kinase 2)
- GRB2 (growth factor receptor bound protein 2)
- MAP2K1 (mitogen-activated protein kinase kinase 1)
- MAP2K2 (mitogen-activated protein kinase kinase 2)
- MAPK1 (mitogen-activated protein kinase 1)
- MAPK3 (mitogen-activated protein kinase 3)
- PIK3CA (phosphatidylinositol-4,5-bisphosphate 3-kinase catalytic subunit alpha)
- PIK3CB (phosphatidylinositol-4,5-bisphosphate 3-kinase catalytic subunit beta)
- PIK3CD (phosphatidylinositol-4,5-bisphosphate 3-kinase catalytic subunit delta)
- PIK3CG (phosphatidylinositol-4,5-bisphosphate 3-kinase catalytic subunit gamma)
- PLCG1 (phospholipase C gamma 1)
- RAF1 (Raf-1 proto-oncogene, serine/threonine kinase)
- TGFA (transforming growth factor alpha)

Set: PMC4150760-supp Gku577 nar-00776-met-n-2014-File002.xls-ERBB2-Unnamed 6 ERBB2
Study: PMC4150760
